Organism: Homo sapiens
Source: Harmonizome dataset Pathway Commons Protein-Protein Interactions
Set type: interacting protein
Association: protein-protein associations from low-throughput or high-throughput protein-protein interaction data
Measurement: association by data aggregation

Genes (928):
AHNAK, LETM2, ANXA2, RNPS1, PRDX2, LGMN, NEK9, DDA1, KRT5, CCT2, SNRPD2, EPRS1, IGF2BP1, CYP2C8, SNRPB, HPRT1, SAMHD1, DDX17, NAP1L1, RPS6, PRPF39, AURKB, PABPC4, SOS1, AGL,
FOXK1, HNRNPR, HSPA4L, MRPS14, STRAP, VIM, TMED10, AKAP8, MOV10, XRCC5, YBX3, RPS8, HSPD1, SF3B4, CCT4, FXR2, OAT, H4C6, CFL1, KDM1A, BMI1, DDX21, TSR2, RPL27A, TMEM160,
EIF3G, SSBP1, H2BC13, BCLAF1, RPL10L, TIMM50, SMAD6, CAPZB, NUDT21, TEDC1, EIF3F, UBE2L3, UBA52, RPL38, MSH6, POLR2A, PTCD3, PPP3CB, RPS16, GLMN, TMED7, CDSN, SMARCC1, ANXA4, DOK1,
HSPA8, RPL7A, GAPDH, CHORDC1, MAT2A, PHF5A, KRT9, TP73, RPL5, ABL2, CCT7, RPL32, NCBP1, COPB1, PCNA, KRR1, RPL35, RPL35A, PRDX1, MTPN, LAS1L, H1-10, TUBA4A, NUP210, IPO8,
SRSF11, PRKCI, HSPA4, TCEAL1, NUDC, HSP90AA2P, KRT31, PYGL, DSP, FNIP1, FAM91A1, CDK4, RDX, DNAJB6, HSD17B10, ERH, IPO5, DIMT1, SSR4, GUCY2F, ZRANB2, MCM4, RPS23, ANP32A, ZCCHC8,
SLC25A4, MRPS11, MRPS35, RPS18, EIF2B4, LSM2, PRPF8, RPTN, PGGT1B, SEC24C, GPI, PHB2, FOXK2, DPF2, RPL37A, YWHAZ, PDXK, RAB39A, KRT4, RPL24, PGAM2, G3BP1, CDC5L, ALDH9A1, EIF5A2,
P4HB, SUPT4H1, LRRC47, GEMIN2, TUBB4B, NFKB1, ITCH, TOP1, ATG4B, SEC24B, SNRPD3, HNRNPUL2, RPL10, LRRK2, NACA, RPL3, KIFBP, MCF2L, ARNT, DDX1, RUVBL1, CLTCL1, HSPE1, RPS10, ACTA2,
PRPF6, HNRNPD, ALB, LDHA, HSPA6, TUBA1A, SF3A1, MAP7D1, FBXL13, RSL1D1, RPL13A, AZGP1, IQSEC1, DARS1, PIK3R2, SHC1, RBM28, RPS27L, ANKMY2, TMEM33, HNRNPAB, JUP, SRSF4, SMARCAL1, SART3,
DHX15, MCM5, HNRNPL, TNRC6B, TARDBP, DDX6, FLG2, ATP1A1, MPP2, SNRPE, DNAJB1, ENO1, YAE1, SSB, ANXA7, CTSA, RPL18, MCCC2, EEF2, SRRT, EIF4A1, EPS15, DCP1A, LANCL1, POLR2H,
SF3B1, SERPINB4, RAB1A, SDHA, MRPS23, MDN1, H2AJ, TSLIG3A, MATR3, TRIM41, PCMT1, CLTC, ENO2, FTO, SMARCB1, TEX10, SUGT1, KRT80, RACK1, UBE2O, PLS3, KRT35, RPL11, RBMXL2, HADHA,
DNAJC10, EIF2AK2, RAB33B, SYNE1, SRSF1, RBM3, PCBP1, SSR1, ELAVL1, RPL18A, CSNK2B, DDX20, SDHB, KRT33B, RBM34, MRPS5, DNAJB11, RPL10A, YBX1, RPS26, COPA, PRPF19, SET, RPL27, PEBP1,
EEF1A2, KRT1, PSPC1, SNRPD1, HNRNPA2B1, HNRNPK, CUL3, CCT6A, DSC2, DSG4, STUB1, VSIG8, HSPH1, HNRNPUL1, MYO1B, EGLN1, RPL31, MRPS15, HSP90AB2P, BAG4, ECH1, IQCB1, PDCD6IP, RPS2, FLCN,
MARS1, NEK1, CCT5, DHX8, TENM3, EWSR1, EXOSC9, AAMP, MAP1B, KRT17, CASS4, PRDX3, HNRNPH1, RPS14, EIF4EBP3, WDR18, S100A8, FMR1, LGALS7B, KHSRP, USP34, PLRG1, SNRPA, PRNP, EBNA1BP2,
PASK, MYCBP2, MAP1A, NIPSNAP2, RFC1, G3BP2, HYOU1, ALYREF, DDX50, DCD, ANXA1, MYL6, EZR, S100A9, TMED1, DCAF1, PRRC2C, PDCD1, SERBP1, SERPINB13, DSG1, F7, XRCC6, MYH9, MYBBP1A,
SRPK1, BCKDHA, VDAC2, C1QBP, GRB2, GPC4, FLNB, GPRASP2, WWP1, SEC61A1, NUCLEOLIN, PPIA, PLEC, CACYBP, RPL23, USP7, NOC3L, PDCD6, HNRNPCL1, NONO, SPTAN1, PNPLA2, RPS5, HADHB, RPL21,
RPS20, HNRNPDL, TPR, AHCY, ZNF638, EIF4A3, RPL23A, RPL29, KRT6C, PRMT1, STRBP, EEF1A1, PDIA6, DYNLL1, NOP2, RO60, SQSTM1, RPLP0, RCBTB1, PSMA6, HNRNPM, TF, DDX24, SFPQ, SEC23A,
SMARCC2, DOCK7, NRF1, SRSF2, TARBP2, TP63, POLR2C, CSNK2A1, KBTBD6, CLINT1, PPP1CC, HSPA5, NAT10, BEND5, SRSF3, RPS9, SCFD1, ATG16L1, IKBKG, WDR5, PPP2R1A, FUS, SERPINB2, SUPT16H, LMNA,
KRT6B, TMED2, USP9X, CKAP4, DGAT2L7P, RPL22, KLHL12, CAD, ARF1, RTRAF, RAE1, NEDD4, GRWD1, ILF3, DNAJA1, ATP5F1A, PAK1IP1, CBR3, HSPA7, ATP5F1C, FLNC, CALR, TP53, SERPINH1, NME1,
RPS3, MRPS16, PELP1, ACAT1, TMC1, SRSF5, PSMB5, TUBA3C, ARAF, RPL7, HSP90B1, PAIP2, LARP1, PHGDH, ATP5PO, PABPN1, AMPD1, TTC4, C18orf32, SNRNP200, QPCT, SRSF7, EPPK1, CSTA, TRA2A,
KRT3, KEAP1, CAT, RAB15, PTGES3, RRP1, UBASH3A, EIF3E, TGM3, MEX3B, CAND1, NIPSNAP1, TIAL1, TSR1, ANK2, ATG7, EIF5A, LRRC59, TRIM21, GYG1, RPN1, GSTP1, PCBD1, TUBA1C, PLOD3,
RPL6, LRRC40, DAP3, DLX4, RPLP1, YWHAB, CHTOP, S100A11, NUDCD3, PPP1CA, CANX, PFN1, DLAT, RBM15, RPS7, HNRNPU, KRT16, MYL12A, EIF2S2, DOK7, EXOSC3, HNRNPF, YWHAE, WDCP, POLR1C,
RAPGEF1, CALML5, RPL30, SOS2, DUT, GTPBP4, NAP1L4, RADX, U2AF2, DDB1, KRT75, SKIC3, RPS12, KRT85, RPLP2, CSNK2A2, WDR62, GARS1, DHX36, KRT6A, RPS19, RPL34, DICER1, U2SURP, CIZ1,
NSMAF, NASP, RPL26, EXOSC2, KRT2, RBM39, FASN, PIK3R3, UNC80, KARS1, CDC37L1, MIF, PRKDC, SMURF2, GFAP, EIF3CL, MCMBP, PCBP2, RPL28, IGHM, TECR, LGALS3BP, GTF3C3, ASAP3, PPP1CB,
STBD1, BYSL, IPO9, CRK, CBL, HNRNPA0, ACTB, EFTUD2, PDIA3, CSTB, EIF3D, PGK1, RPL14, RANBP2, RPS15A, ACADM, RPL4, MAMDC2, NQO2, ACTBL2, GPC6, DCAF10, WDR11, RPL13, AP2A1,
RPS24, EIF3A, SNRNP70, GTF3C4, HSD17B4, POLR2E, ARG1, GMDS, PEF1, TUBB1, CDK9, CHUK, TCF25, RPS11, SRSF10, RPS25, PARP1, SAFB2, MAP1S, PPP2R2B, YBEY, SRP9, PRPF38B, TCP1, SIRT1,
PLOD1, NOM1, F8, MYH10, HSP90AA1, PSMB2, RPL12, VTN, H1-3, MRPS27, ATP5MG, RBM12B, STIP1, AP2M1, ILK, DNAJA2, SAFB, HACD3, CHCHD2, ALDH2, HNRNPA3, IGKV1-5, TMED9, MAP1LC3A, DLD,
BUB3, CPSF6, RASSF5, GTF3C1, TAF15, SF3B2, UBB, DDOST, SEC23B, SERPINB3, KPNA2, TXN, RASSF1, PPP6R1, HSPA1B, UBA5, CIRBP, USP11, RAB11FIP5, RPL17, TFG, COXFA4, UBR4, RPL19, SLC25A5,
AIP, KRT78, DHX30, CTSD, BRIX1, IMPDH2, PRKAR2A, ANP32B, RCN2, FAF1, HNRNPC, LTV1, KRT24, HSPB1, RBM22, RUVBL2, CARM1, GEMIN4, GMPS, ILF2, NXF1, GABARAPL1, GYS1, RBMX, NCOA7,
DDX3X, TRIM11, SMARCA4, CCT3, ATP5F1B, PAICS, DNAJC7, GART, RFC2, TNRC6C, KRT77, IRGQ, NCOA5, STK4, H2BC15, WBP2, PTBP1, PRMT5, KRT10, RBM4B, TUT4, TTBK2, MCM3, KYAT3, DENND3,
S100A16, KRT14, KHDRBS1, TUFM, MRPS22, PUF60, MAP4, ZBP1, IGHG2, PDCD2, CNOT7, TRAP1, LRRC15, ALDOC, GNL3, PWP1, RPA1, MTHFD1, FTSJ3, NR3C1, INPPL1, UBC, APOBEC3B, ZNF326, NIF3L1,
IGF2BP3, ANKFY1, TGM1, LYAR, IMMT, RPL8, TBL2, TIA1, PKP1, FAM151B, PRDX4, SPTBN1, H2BC21, SLC25A3, CDC73, FAU, DLST, SRPX, UPF1, HNRNPA1, PSMB1, ATG3, EEF1G, RAB7A, PRPH,
ACTN1, MDH2, POLDIP2, SNRNP27, CKB, CDC37, DDX5, EPDR1, EDC4, MRPL17, NBR1, CCT8, GABARAPL2, SF3B3, NUP214, PABPC1, PHB1, H1-2, AGO3, PFN2, PARP2, KRT76, KRT82, DHX9, YLPM1,
TRIM28, FLNA, BCL2L2-PABPN1, MEX3D, CMAS, TNRC6A, RCC2, PACS1, XRN2, FKBP5, DDX18, CLIC1, TUBB, PURA, RPL15, WWP2, UBASH3B, SRP14, DYNC1LI1, DHX57, RPL36, RFC4, SKIC8, ATG4A, ALDH3A2,
COPS5, SRRM2, NUDT1, RBBP6, XPO1, RTCB, STK3, WDR77, SMC1A, HSP90AB1, GM2A, CTPS1, PPP2CA, POLR1A, POFUT2, RBM14, ATP6V1G2, SEC24A, RPS13, IRS4, U2AF1, RBM15B, PPA1, LUC7L2, CRKL,
SNRPG, TICAM2, POF1B, EIF3M, CHD1, YTHDC2, KRT27, MAP4K5, TAGLN2, SNRPF, PKM, AIFM1, OBSL1, RPSA, PIP, RANBP6, TRIM45, EIF3H, NPM1, TUBB2A, DYNC1H1, UBR5, H2AC4, ACOX1, CAPZA1,
GABARAP, AAK1, AGO2, FYCO1, PIK3R1, RBBP4, MRPS28, MTAP, SLC25A13, NUP88, HSPA9, RPS17, RPS3A, PRDX6, HNRNPH2, HNRNPH3, NOP56, KRT71, RELA, DCP2, CDK11A, SYNCRIP, THOC6, FNTA, IQGAP2,
WDR45B, CYP4Z2P, SNRPC, PABPC3, DAZAP1, MTHFD1L, GSN, THRAP3, CBLB, HSPA1L, PSMC3, MRPL12, KRT13, ALDH1B1, ATAD3B, SFN, LIN7A, EIF3I, EEF1B2, AHSA1, RPS4X, DDX39A, DDX47, GTF2I, SLC25A6,
SRSF9, TBC1D2B, HBA2

Set: AGO1
argonaute RISC catalytic component 1. This gene encodes a member of the Argonaute family of proteins which play a role in RNA interference. The encoded protein is highly basic, and contains a PAZ domain and a PIWI domain. It may interact with dicer1 and play a role in short-interfering-RNA-mediated gene silencing. This gene is located on chromosome 1 in a cluster of closely related family members including argonaute 3, and argonaute 4. [provided by RefSeq, Jul 2008] (NCBI Entrez Gene Database, 26523)
Link: http://www.ncbi.nlm.nih.gov/gene/26523
